Organism: Homo sapiens
Source: Probes & Drugs

Targets (4):
- IMPA1 (inositol monophosphatase 1): biochemical pActivity 5.2
- REN1: inhibitor
- TSHR (thyroid stimulating hormone receptor): biochemical pActivity 7.4
- CELA1 (chymotrypsin like elastase 1): inhibitor

Compound: N,N-dimethylformamide
